Organism: Escherichia coli K-12 MG1655
Source: iModulonDB, dataset precise815
Method: independent component analysis of an RNA expression compendium
Expression variance explained: 0.10%

Member genes:
- yncJ (b1436): protein YncJ [Function unknown]
- yfaH (b2238): putative uncharacterized protein YfaH [Transcription]
- yqeJ (b2848): protein YqeJ

iModulon: SG_yfaH iModulon
Category: Unknown
